# regulation of microlipophagy

Organism: Saccharomyces cerevisiae S288C
Source: Gene Ontology annotations
Aspect: biological process
Evidence codes: IMP mutant phenotype

Any process that modulates the frequency, rate or extent of microlipophagy, the microautophagy-mediated direct internalization of lipid droplets into a lysosome-like vacuole during nutrient depletion.

Genes annotated directly (1):
- CHO1 (CDP-diacylglycerol-serine O-phosphatidyltransferase): acts upstream of or within positive effect, IMP PMID:41176028

Identifier: GO:0140505
Parent terms: is a regulation of autophagy
Regulates: regulates microlipophagy
